Organism: Homo sapiens
Source: Harmonizome dataset GeneSigDB Published Gene Signatures
Set type: PubMedID
Association: gene-PubMedID associations by PubMedID of publication reporting gene signature
Measurement: association by data aggregation

Genes (574):
ABCA6, ABR, ACAA2, ACADM, ACP2, ACTL6A, ACTR3, ADA, AFF2, AK2, ALMS1, ANAPC10, ANAPC15, ANKRD26, ANP32A, ANP32B, ANP32E, AP3S1, APOM, ARHGAP11A, ARHGAP19, ARHGAP35, ARPC1A, ARPC5, ASH2L,
ASPH, ATP2A2, ATP5F1C, ATP5MC3, ATP5MF, ATP5PF, ATP6V1A, ATP6V1D, ATXN3, AURKA, AURKB, AZIN1, BAG2, BARD1, BCAR3, BCL6, BCL7A, BFSP2, BIK, BIRC5, BLM, BMP7, BRCA1, BRCA2, BRD8,
BRWD1, BUB1, BUB1B, BUB3, CADPS, CALM2, CALM3, CAMK1, CAMP, CASP2, CASP3, CBX3, CBX5, CCDC69, CCNA2, CCNB1, CCNB2, CCNE1, CCNE2, CCNF, CD38, CD59, CD80, CDC20, CDC25A,
CDC25B, CDC25C, CDC27, CDC6, CDC7, CDK2, CDK7, CDKN2C, CDKN3, CDT1, CDV3, CENPA, CENPE, CENPF, CENPS, CEP57, CETN3, CHAF1A, CHEK1, CIAPIN1, CIT, CKAP5, CKS1B, CLIC4, CLPX,
CLTA, CLTC, CNIH1, COMMD4, COPB2, COPS3, COPS8, COQ7, COX11, COX17, COX8A, CPM, CPNE3, CRADD, CSTF1, CSTF2, CSTF3, CTCF, CTNNAL1, DAAM1, DBF4, DBI, DCK, DCP2, DCTN3,
DDB1, DDX1, DEK, DHFR, DHX9, DLEU2, DMC1, DMD, DMXL2, DNAJC7, DNAJC8, DNAJC9, DNM1L, DNMT1, DOCK9, DPYSL2, DSTN, DTYMK, DUT, DYNLL1, E2F1, E2F2, E2F5, EDEM1, EED,
EFNB2, EIF4E2, ENPP1, EPS15, ERH, ESPL1, ETFA, ETFDH, EWSR1, EXO1, EXT1, EZH2, FADD, FANCA, FAS, FBLN5, FBXL14, FEN1, FEZ1, FGFR1, FKBP5, FLOT1, FOXM1, FUBP1, GCH1,
GCHFR, GCNT2, GET1, GGH, GINS1, GMDS, GMFB, GMPS, GNG5, GOT2, GPSM2, GRHPR, GRSF1, GSTZ1, GTF2E2, GTF2H5, GTSE1, H1-5, H2AC17, H2AX, H2AZ1, H2AZ2, H3C11, H4C13, H4C3,
HACD2, HAT1, HDAC1, HDGF, HIBCH, HIRIP3, HMCES, HMGB2, HMGB3, HMGN1, HMMR, HS2ST1, HSBP1, HSPA2, HTATSF1, HTR3A, HUWE1, IARS2, IDE, ILK, IMMT, IMP4, INPP5B, IRAG2, ITGB3BP,
KBTBD11, KCNN3, KEAP1, KHDRBS1, KIF11, KIF14, KIF22, KIF23, KIF2C, KIF3A, KIFC1, KLF12, KNTC1, KPNA2, KRAS, LANCL1, LBR, LHFPL2, LIG1, LIMK2, LIMS1, LMNB1, LMNB2, LOXL2, LPP,
LRRC32, LRRC42, LSM14A, LSM3, LSM6, LTBP1, LYPLA1, MACROH2A1, MAD2L1, MAF, MAGOH, MALL, MAP2K1, MARCKSL1, MAST2, MBD2, MBD4, MCM2, MCM3, MCM4, MCM5, MCM6, MCM7, MDH1, MEF2B,
MELK, METAP2, MFAP1, MFHAS1, MKI67, MLH1, MME, MMUT, MPC2, MPHOSPH9, MRPL58, MRPS11, MRPS27, MRPS31, MRPS6, MSH2, MSH6, MTF2, MTHFS, MYB, MYBL1, MYBL2, MYL6B, MYO1E, MYRIP,
NAP1L4, NASP, NAT1, NCALD, NDUFAB1, NDUFB3, NDUFC1, NDUFS1, NDUFS6, NDUFV2, NEK2, NFYB, NMU, NPAS1, NR3C1, NSD2, NT5C2, NUDT1, NUDT21, NUP50, ODC1, OGG1, OIP5, P4HA2, PAPSS1,
PAQR4, PARN, PARP1, PARP2, PASK, PCLAF, PCMT1, PCNA, PCNT, PDCL, PDE8B, PDHB, PDK3, PEX14, PEX5, PFDN4, PFKM, PGAM1, PIK3CG, PIN1, PIP, PLK1, PLK4, PLXNB2, PMPCB,
PMS2, PMVK, POLA2, POLD3, POLE2, POLR2B, POLR2G, POU4F1, PPM1G, PPP1CA, PPP1CC, PPP1R7, PPP1R8, PPP2CA, PPP2R5C, PPP3CB, PPP4C, PPP6C, PRDX1, PRDX3, PRDX6, PRIM1, PRKAR2B, PRKCD, PRKDC,
PRKRA, PRORP, PRPSAP2, PSIP1, PSMA2, PSMA3, PSMA4, PSMA6, PSMB1, PSMB2, PSMB3, PSMC3IP, PSMC6, PSMD10, PSMD12, PSMD14, PSMD6, PTBP1, PTPN9, PTS, PTTG1, PTTG2, RABGAP1, RABGAP1L, RAC1,
RAD17, RAD21, RAD51AP1, RAD51C, RAD54L, RAG1, RALA, RALBP1, RANBP1, RAP1B, RAP2A, RAPGEF5, RBBP4, RBBP5, RBBP8, RBM6, RBMX, RCBTB2, RCOR1, RECQL4, RFC1, RFC2, RFC3, RFC4, RFC5,
RGS10, RGS13, RLN2, RNASEH2A, RNF103, ROCK2, RPA1, RPA3, RPL39L, RPP30, RPS6KB1, RRAGA, RRM1, RRM2, SAC3D1, SAP18, SAP30, SAR1A, SCARB1, SDHB, SDHC, SDHD, SEC14L1, SEC24D, SEM1,
SEPHS2, SFPQ, SHANK2, SHMT1, SIAH2, SLBP, SLC16A1, SLC16A2, SLC16A6, SLC1A1, SLC1A4, SLC25A13, SLC25A20, SLC2A5, SLC30A4, SLC30A9, SLC39A8, SLC43A1, SLCO3A1, SMAD2, SMAD5, SMARCA4, SMARCD2, SMS, SMTN,
SNAPC1, SNRPG, SNTA1, SNTB2, SOD1, SPAG5, SPCS2, SPINK2, SPRED2, SRP54, SRP9, SRPK1, SS18, SSBP2, SSX2, STAU2, STIL, STK39, STMN1, SUMO1, SUPT4H1, SUZ12, SYNCRIP, SYNE2, SYT11,
TAF12, TASOR2, TCEA1, TCF3, TERF2, TERF2IP, TFDP1, TIAM1, TIMELESS, TJP2, TK1, TMEM106C, TMEM131L, TMPO, TOP1, TOP2A, TOPBP1, TPGS2, TPX2, TRAIP, TRIP13, TROAP, TSC1, TSG101, TTC1,
TTK, TTLL5, TUBB, TUBB2A, TUBB2B, TUBB3, TUBB4B, TUBG1, TUBGCP3, TXNDC9, TXNRD1, TYMS, U2AF1, UBA2, UBE2A, UBE2C, UBE2G1, UBE2I, UBE2J1, UBE2L3, UBE2N, UBE2S, UCHL1, UFD1, UGP2,
UGT2B7, UNG, USP1, USP10, USP12, USP6, USP7, VAMP1, VBP1, VDR, VGLL4, VNN2, VRK1, WAPL, WDHD1, WEE1, XPNPEP1, XPO1, XRCC4, YWHAE, YWHAH, YWHAQ, ZNF207, ZWINT

Gene list: 19636063-TableS6
Study: PMID:19636063
Link: http://genesigdb.org/genesigdb/signaturedetail.jsp?signatureId=19636063-TableS6
